# sterol sensor activity

Organism: Mus musculus
Source: Gene Ontology annotations
Aspect: molecular function
Evidence codes: IEA electronic annotation; ISO sequence orthology; ISS sequence or structural similarity

Binding to and responding, e.g. by conformational change, to changes in the cellular level of a sterol.

Genes annotated directly (5):
- Rilp (Rab interacting lysosomal protein): contributes to, IEA; ISO
- Osbpl1a (oxysterol binding protein-like 1A): enables, IEA; ISO
- Slc38a9 (solute carrier family 38, member 9): enables, ISS; IEA; ISO
- Dctn1 (dynactin 1): contributes to, IEA; ISO
- Rab7 (RAB7, member RAS oncogene family): contributes to, ISO

Identifier: GO:0032935
Synonyms: sterol sensing activity
Parent terms: is a lipid sensor activity
